# TG(14:1(9Z)/18:4(6Z,9Z,12Z,15Z)/18:2(9Z,12Z))

Organism: Homo sapiens
Source: Harmonizome dataset HMDB Metabolites of Enzymes
Set type: metabolite
Association: protein-metabolite associations by manual literature curation
Measurement: association by literature curation

Genes (34):
- MOGAT3 (monoacylglycerol O-acyltransferase 3)
- APOA5 (apolipoprotein A5)
- APOE (apolipoprotein E)
- APOA4 (apolipoprotein A4)
- APOB (apolipoprotein B)
- CETP (cholesteryl ester transfer protein)
- LIPC (lipase C, hepatic type)
- APOA1 (apolipoprotein A1)
- CEL (carboxyl ester lipase)
- PNLIPRP1 (pancreatic lipase related protein 1)
- CPT2 (carnitine palmitoyltransferase 2)
- LIPE (lipase E, hormone sensitive type)
- CPT1B (carnitine palmitoyltransferase 1B)
- P4HB (prolyl 4-hydroxylase subunit beta)
- MGLL (monoglyceride lipase)
- LIPF (lipase F, gastric type)
- PNPLA3 (patatin like domain 3, 1-acylglycerol-3-phosphate O-acyltransferase)
- PNPLA4 (patatin like domain 4, phospholipase and triacylglycerol lipase)
- MOGAT1 (monoacylglycerol O-acyltransferase 1)
- DGAT2 (diacylglycerol O-acyltransferase 2)
- LIPG (lipase G, endothelial type)
- CES1 (carboxylesterase 1)
- LIPA (lipase A, lysosomal acid type)
- DGAT1 (diacylglycerol O-acyltransferase 1)
- SLC27A1 (solute carrier family 27 member 1)
- MTTP (microsomal triglyceride transfer protein)
- CD36 (CD36 molecule (CD36 blood group))
- MOGAT2 (monoacylglycerol O-acyltransferase 2)
- CPT1A (carnitine palmitoyltransferase 1A)
- APOC3 (apolipoprotein C3)
- PLB1 (phospholipase B1)
- PNLIPRP2 (pancreatic lipase related protein 2 (gene/pseudogene))
- PNLIP (pancreatic lipase)
- LPL (lipoprotein lipase)

Link: http://www.hmdb.ca/metabolites/HMDB48284
